tesmilifene
Homo sapiens, Harmonizome dataset CTD Gene-Chemical Interactions

Link: http://ctdbase.org/detail.go?type=chem&acc=C043062
Set type: chemical
Association: gene-chemical associations by manual literature curation
Measurement: association by literature curation

Genes (8):
- CD14 (CD14 molecule)
- CD33 (CD33 molecule)
- CD40 (CD40 molecule)
- CD86 (CD86 molecule)
- ITGA4 (integrin subunit alpha 4)
- ITGAX (integrin subunit alpha X)
- LRP1 (LDL receptor related protein 1)
- PTPRC (protein tyrosine phosphatase receptor type C)
